glutathione catabolic process
Danio rerio, Gene Ontology annotations

The chemical reactions and pathways resulting in the breakdown of glutathione, the tripeptide glutamylcysteinylglycine, which acts as a coenzyme for some enzymes and as an antioxidant in the protection of sulfhydryl groups in enzymes and other proteins.

Identifier: GO:0006751
Synonyms: glutathione breakdown; glutathione catabolism; glutathione degradation
Parent terms: is a glutathione metabolic process; is a modified amino acid catabolic process; is a sulfur compound catabolic process
Aspect: biological process
Evidence codes: IBA biological aspect of ancestor; IDA direct assay; IEA electronic annotation; IMP mutant phenotype

Genes annotated directly (2):
- chac1 (ChaC glutathione specific gamma-glutamylcyclotransferase 1): acts upstream of or within positive effect, IDA PMID:31189567; IMP PMID:31189567 | involved in, IEA; IBA
- oplah (5-oxoprolinase, ATP-hydrolysing): involved in, IBA

Genes annotated directly: involved in, IEA; IBA (4):
si:dkey-222h21.12, ggt1a, ggt5a, chac2

Genes annotated directly: involved in, IEA (6):
- ggt1b (gamma-glutamyltransferase 1b)
- ggt1l2.1 (gamma-glutamyltransferase 1 like 2.1)
- ggt1l2.2 (gamma-glutamyltransferase 1 like 2.2)
- ggt5b (gamma-glutamyltransferase 5b)
- ggt7 (gamma-glutamyltransferase 7)
- si:ch73-236c18.3 (si:ch73-236c18.3)
